Organism: Xenopus tropicalis
Source: Gene Ontology annotations
Aspect: biological process
Evidence codes: IBA biological aspect of ancestor; ISS sequence or structural similarity

Genes annotated directly (2):
- gpr89b (G protein-coupled receptor 89B): involved in, IBA
- tmem87b (transmembrane protein 87B): acts upstream of or within, ISS

Further genes annotated to more specific terms (12):
atp6v0a1, dmxl1, atp6v0d2, atp6v0a4, atp6v0a2, dmxl2, atp6v1b1, tcirg1, atp6v1b2, atp6v1h, atp6v1d, atp6v0d1

GO term: intracellular pH reduction
Any process that reduces the internal pH of a cell, corresponding to an increase in hydrogen ion concentration.
Identifier: GO:0051452
Synonyms: cell pH reduction; cellular acidification; reduction of cellular pH; reduction of pH in cell
Parent terms: is a regulation of intracellular pH
Child terms with annotated genes: vacuolar acidification (12)
